Gene list: MP_INCREASED_SPLEEN_GERMINAL_CENTER_NUMBER
Species: Mus musculus
Database: MSigDB 2026.2.Mm, Mammalian Phenotype Ontology
Description: greater number of spleen secondary B follicles where rapid B-cell proliferation, somatic hypermutation, and selection for antigen binding occurs
Exact source: MP:0008481

Members (24):
Pld4 S1pr2 Tcirg1 Bank1 C5ar1 Tnfsf13 Fcamr Lat Tyrobp Mir146 Mad2l1 Esr1 Ighm Prkcd Gabpb2 C4b Pgap3 Tlr7 Ptpn22 Ikzf3 Becn1 Polb Rgs13 Bhlhe40
